# PMC7338574-Data Sheet 1.docx-0-EGFR EGFR

Organism: Homo sapiens
Source: Enrichr library Rummagene kinases
Set type: gene sets mined from supplementary tables of open-access papers
Resource: https://rummagene.com/

Genes (14):
- FLT3 (fms related receptor tyrosine kinase 3)
- GNAS (GNAS complex locus)
- FBXW7 (F-box and WD repeat domain containing 7)
- ERBB4 (erb-b2 receptor tyrosine kinase 4)
- ESR1 (estrogen receptor 1)
- FGF4 (fibroblast growth factor 4)
- FGFR2 (fibroblast growth factor receptor 2)
- ERBB2 (erb-b2 receptor tyrosine kinase 2)
- ERBB3 (erb-b2 receptor tyrosine kinase 3)
- FGF3 (fibroblast growth factor 3)
- GATA3 (GATA binding protein 3)
- FGFR1 (fibroblast growth factor receptor 1)
- FGFR3 (fibroblast growth factor receptor 3)
- FGF19 (fibroblast growth factor 19)

Study: PMC7338574
